Organism: Homo sapiens
Source: ChEA3 tissue library, hematopoietic
Content: genes co-expressed with the factor in samples of this tissue

Co-expressed genes (300):
SERBP1, YWHAG, HNRNPAB, KHSRP, EIF4G1, HNRNPUL1, CANX, ANP32A, HNRNPM, SRSF1, CALM3, HNRNPK, ATP1A1, HNRNPA3, PTBP1, HDGF, HNRNPUL2, TAF15, RPL6, ATP2A2, HNRNPA2B1, NUCLEOLIN, FKBP4, ODC1, EIF5A,
SLC7A1, MTA2, MAZ, NACC1, GATAD2A, ZNF768, EIF4H, SENP3, PRPF19, TRIM28, TFDP1, LMNB1, HNRNPUL2-BSCL2, PRRC2A, PSMD3, LRRC59, PPP3R1, CLUH, RCC2, KHDRBS1, HNRNPL, WDR5, TRAF7, MTA1, RBM42,
DYNLL2, ATXN2L, CSDE1, U2AF2, SSRP1, ILF3, GANAB, HNRNPD, NUCKS1, RACGAP1, ERF, CNOT3, RPL22, NOP9, LMNB2, RAVER1, ANP32B, NELFB, HMGA1, DCAF15, FBXL19, IPO7, SCAF1, SEC61A1, ZBTB12,
TTLL12, SAFB, ZNF777, UBTF, ATAD3A, CARM1, RPS2, EEF2, PPP6R1, HIRA, FBL, CCNA2, ACTN4, GTF2I, RAD23B, LDB1, DEK, LARP1, DAZAP1, BAG6, UBE2M, ZNF598, EIF4A1, LRFN4, HASPIN,
TUBB, GNB1, SCRIB, ACTR2, PBX2, CHERP, FASN, RPL4, RAB35, CLPTM1, POM121, PRR12, TOMM20, TPX2, ELK1, KDM5C, WDR82, ARHGDIA, MGAT4B, HMMR, ARHGAP35, SREBF2, USP5, SDF4, PDIA3,
SF3A1, AK2, NAA50, KIFC1, AKT1, CHTF8, TYMS, H2AX, PRKDC, FUS, ARHGEF2, NEURL4, MTSS2, SF3A2, UPF1, PSME3, AP2B1, SND1, CALR, GSK3A, MSN, DDX54, POLR2A, PTGES3, CCDC106,
SART1, SREBF1, PABPC1, AP3D1, APH1A, RRS1, NRROS, DDB1, POLDIP2, EIF3B, PCBP1, SURF4, YKT6, EIF3A, C1QBP, TOMM40, VN1R42P, DNMT1, RALY, DHFR, GLYR1, FAM168B, RPS8, LRP5, KLF16,
STIP1, TELO2, EPB41, EIF4G2, HMGN1, SLC25A3, SLC1A5, HNRNPC, SRRT, ARF3, HSPA8, CCAR2, ESYT1, SCD, MCM2, SH3BP5L, IRAK1, VARS1, XPOT, RP11-343C2.11, TPT1, ESRRA, NPM3, CAPRIN1, ZNF664,
MTOR, SRRM2, MFN2, RAC3, CERS1, TOP2A, HK1, TMEM250, PCYT2, BLTP2, SPN, SLC39A7, HCFC1, PTPN11, NDOR1, DNM2, PHRF1, HSF1, CEP131, ATXN7L3, PPP1R9B, THRA, CENPB, WBP1LP2, KPNB1,
RAB7A, ICMT, HYOU1, LSM14B, UBE2S, RECQL4, FADS2, RPS24, ANAPC2, SMARCD1, PPIA, DVL1, LAMP1, PIEZO1, TLN1, HDLBP, MTPN, DHX9, CSNK1G2, AP1B1, SSBP4, MARK2, NACA, FURIN, BOP1,
YWHAQ, HSP90B1, RPS12, INPPL1, PKN1, CAPNS1, UBQLN1, ZNF653, TOP1, SRCAP, PFN1, PPAN-P2RY11, VCP, MYC, USP19, EIF2AK1, NUP210, TCF20, SMC1A, CLTC, NSMF, ACIN1, EIF3C, DNAJC5, MAF1,
RPS17, NONO, GTF2H4, NRARP, EMD, CAPN15, NOMO1, ANKRD63, ZNF488, ELAVL1, CDCA5, IDH2, CDC20, PIM1, SCYL1, TMEM164, SLC52A2, NSUN2, MKI67, GARS1, PFDN6, SEPTIN8, SNX12, SPINDOC, RP11-73M18.2

Transcription factor: YBX1 (Y-box binding protein 1)
